Organism: Candida albicans SC5314
Source: Gene Ontology annotations
Aspect: biological process
Evidence codes: IBA biological aspect of ancestor; IEA electronic annotation; ISS sequence or structural similarity

Genes annotated directly (5):
- ASE1 (Ase1p): acts upstream of or within, IEA | involved in, IBA
- CAALFM_C307770CA (uncharacterized protein): acts upstream of or within, IEA
- CBK1 (serine/threonine protein kinase): acts upstream of or within, IEA
- RHO3 (Rho family GTPase): acts upstream of or within, IEA
- YRB1 (Ran GTPase-binding protein): acts upstream of or within, ISS PMID:11447597

Genes annotated directly: involved in, IBA (8):
NUM11, CAALFM_C301070CA, KIN2, TUB2, CAALFM_C204410WA, CDC14, TUB1, CAALFM_C406160WA

Further genes annotated to more specific terms (46):
IPL1, CAALFM_C111250WA, CAALFM_CR07220CA, CDC5, CAALFM_CR02690WA, KAR3, KAR9, TPD3, CAALFM_C107360WA, DAM1, YPT31, SPC72, TUB4, DAD3, KIP1, CAALFM_C602640CA, CAALFM_C303830WA, HSK3, VIP1, SPC97, STU2, SPC19, DUO1, MZT1, YTA6,
NIP100, CAALFM_C407080CA, SPC98, CMD1, MTW1, ASK1, CAALFM_C204730WA, DAD1, SPC34, RRD1, DYN1, CAALFM_CR04020CA, KIP3, CAALFM_C504890CA, DAD2, CDC48, DBF2, DAD4, NUF2, CAALFM_CR01070WA, SEC14

GO term: microtubule cytoskeleton organization
A process that is carried out at the cellular level which results in the assembly, arrangement of constituent parts, or disassembly of cytoskeletal structures comprising microtubules and their associated proteins.
Identifier: GO:0000226
Synonyms: microtubule cytoskeleton organisation
Parent terms: is a cytoskeleton organization; is a microtubule-based process
Child terms with annotated genes: microtubule bundle formation (1); microtubule nucleation (7); spindle organization (37); establishment or maintenance of microtubule cytoskeleton polarity (2); microtubule organizing center organization (12); microtubule polymerization or depolymerization (9); cytoplasmic microtubule organization (8); ascospore-type prospore-specific spindle pole body remodeling (2); microtubule anchoring (2); microtubule severing (1); establishment of spindle localization (6); microtubule cytoskeleton organization involved in mitosis (38)
